# galactose transmembrane transporter activity

Organism: Schizosaccharomyces pombe
Source: Gene Ontology annotations
Aspect: molecular function
Evidence codes: EXP inferred from experiment

Enables the transfer of galactose from one side of a membrane to the other. D-galactose is widely distributed in combined form in plants, animals and microorganisms as a constituent of oligo- and polysaccharides; it also occurs in galactolipids and as its glucoside in lactose and melibiose.

Genes annotated directly (1):
- ght2 (plasma membrane glucose/fructose:proton symporter Ght2): enables, EXP (part of galactose import across plasma membrane) PMID:23254763

Identifier: GO:0005354
Parent terms: is a hexose transmembrane transporter activity
